Organism: Xenopus laevis
Source: Alliance of Genome Resources disease annotations
Evidence codes: IEA electronic annotation

Associated genes (2):
- scn5a.L (sodium channel, voltage gated, type V alpha subunit L homeolog): implicated via orthology, IEA based on SCN5A (Hsa)
- scn5a.S (sodium channel, voltage gated, type V alpha subunit S homeolog): implicated via orthology, IEA based on SCN5A (Hsa)

Disease: dilated cardiomyopathy 1E
A dilated cardiomyopathy that has material basis in mutation in the SCN5A gene on chromosome 3p22.2.
Identifier: DOID:0110433
Synonyms: cardiomyopathy, dilated, with conduction disorder and arrhythmia; CDCD2; CMD1E; dilated cardiomyopathy with conduction defect 2
Parent terms: is a autosomal dominant disease; is a dilated cardiomyopathy
